mmu-miR-466f-5p
Mus musculus, DIANA-TarBase v9

Targets supported by HITS-CLIP (5):
Klhdc10, Slk, Zmiz1, Epha4, Trip12
